GO term: pericentric heterochromatin
Species: Caenorhabditis elegans
Database: Gene Ontology annotations
Description: Heterochromatin that is located adjacent to the CENP-A rich centromere 'central core' and characterized by methylated H3 histone at lysine 9 (H3K9me2/H3K9me3).
Identifier: GO:0005721
Synonyms: centric heterochromatin; centromeric heterochromatin
Parent terms: is a heterochromatin; part of chromosome, centromeric region
Aspect: cellular component
Evidence codes: IBA biological aspect of ancestor

Genes annotated directly: is active in, IBA (4):
hpl-1 cec-3 cec-6 cec-1
